Organism: Homo sapiens
Source: Harmonizome dataset CCLE Cell Line Gene CNV Profiles
Set type: cell line
Association: gene-cell line associations by copy number variation of gene across cell lines
Measurement: copy number variation by microarray

High copy number (143):
APOBEC3B, APOBEC3A, ELFN2, GTPBP1, KCNJ4, JOSD1, TOMM22, SUN2, CBY1, FAM227A, NPTXR, DNAL4, KDELR3, DMC1, DDX17, CBX6, CACNA1I, ENTHD1, RPS19BP1, PDGFB, ATF4, MIEF1, RPL3, SNORD83B, SNORD43,
SNORD83A, SNORD139, CBX7, APOBEC3G, APOBEC3F, APOBEC3H, MC2R, MIR3156-2, LOC644669, BCRP2, DCUN1D3, LOC81691, ACSM3, ERI2, LGALS2, MFNG, CDC42EP1, CARD10, APOBEC3C, APOBEC3D, TRIOBP, PDXP, GCAT, H1-0, ANKRD54,
GALR3, SH3BP1, NOL12, MIR658, MIR659, GGA1, MAFF, MIR4534, SOX10, TMEM184B, POLR2F, EIF3L, APOBEC3A_B, SYNGR1, MGAT3, LOC100506472, TAB1, ANKRD30B, SLC16A8, PICK1, BAIAP2L2, CSNK1E, LGALS1, C22orf23, MICALL1,
LRRC74B, P2RX6P, PLA2G6, MECOM, MIR4325, SLC12A5, MTRNR2L3, SPO11, PPP4R1L, CYP4F35P, NCOA5, TMEM191B, PI4KAP1, MIR4532, PMEPA1, PCK1, ZBP1, CTCFL, CIMIP1, ANKRD20A5P, LINC00965, CXADRP3, POTEC, SYT2, BMP7,
RBM38, RAE1, ZNF519, MED15, ZNF74, KLHL22, TMEM191A, AIFM3, POM121L4P, LZTR1, THAP7-AS1, THAP7, LRRC74BNL, SCARF2, SERPIND1, SLC7A4, P2RX6, CRKL, SNAP29, DGCR6L, MC3R, LOC400927, RTN4R, BIN1, PI4KA,
CBLN4, AUTS2, BNC2, FAM66B, KANK1, SPSB1, EXD3, ACOT1, SYN3, SP140L, MIR4756, DOK5, PFDN4, CYP24A1, C1orf21, CSMD1, DUX4L4, CHD6

Low copy number (257):
STAC CCDC92 SPIN1 POC5 ZNF664 RASL10A GAS2L1 EWSR1 SLC45A4 CDC45 FLT1 NPEPL1 STX16 STX16-NPEPL1 RAB22A GNAS MIR298 GNAS-AS1 MIR296 NELFCD LOC100506384 MIR1208 RASGEF1A PPP1R3D FAM217B
SYCP2 EDN3 ZNF831 ATP5F1E CTSZ APCDD1L MIR4533 MRGBP OGFR SLCO4A1-AS1 SLCO4A1 MIR4758 MIR133A2 DPH3P1 COL9A3 TCFL5 RPS21 CABLES2 RBBP8NL MIR646HG CDH26 PSMA7 HRH3 ADRM1 MIR1257
LAMA5 SLMO2-ATP5E PRELID3B TUBB1 VAPB LINC00029 LINC01056 FFAR2 KRTDAP DMKN SBSN LKAAEAR1 TCEA2 RGS19 SOX18 C20orf204 MIR941-4 MIR941-2 MIR941-3 MIR941-1 PRPF6 MIR647 UCKL1-AS1 SAMD10 ZNF512B
UCKL1 MIR1914 HELZ2 ABHD16B TPD52L2 STMN3 BHLHE23 GID8 SLC17A9 LSM14B NPBWR2 MTG2 OPRL1 FNDC11 PTK6 SRMS PPDPF TNFRSF6B ZGPAT LIME1 SLC2A4RG LOC100128682 LINC00659 DIDO1 MIR1-1
CRMA OSBPL2 EEF1A2 ARFRP1 RTEL1-TNFRSF6B RTEL1 MIR4326 ARFGAP1 COL20A1 MIR124-3 FLJ16779 MIR3196 YTHDF1 CHRNA4 BIRC7 NKAIN4 APCDD1L-DT ZNF664-RFLNA DNAJC5 LOC63930 IDO2 GATA5 MIR1-1HG SS18L1 KCNQ2
WFDC12 KCNS1 WFDC5 YWHAB STK4 WFDC10A WFDC9 WFDC11 PI3 SLPI SEMG2 WFDC6 EPPIN SPINT3 EPPIN-WFDC6 RBPJL SYS1 TP53TG5 SDC4 WFDC10B WFDC13 UBE2C TNNC2 PCIF1 PLTP
CTSA MMP9 SNX21 ZNF429 STK4-DT MATN4 PABPC1L WFDC2 SEMG1 PIGT DNTTIP1 WFDC3 NEURL2 SPATA25 ZSWIM1 ZSWIM3 ACOT8 ZNF335 TOMM34 DBNDD2 PCMTD2 SYS1-DBNDD2 USF2 HAMP LSR
STARD13 TMEM132C FAM187B HPN FXYD3 ZNF792 SCN1B LGI4 FXYD1 FXYD7 GRAMD1A HPN-AS1 NTSR1 PHACTR3 HAR1B HAR1A SHLD2P1 SPINT4 MIR5196 FXYD5 IP6K3 C1orf94 SCGB2B2 SCGB1B2P WTIP
LOC400685 ZNF181 ZNF599 ZNF302 KCTD15 LINC00904 CD22 ZNF30 WFDC8 PDCD2L UBA2 GPI GARRE1 SCGB2B3P FFAR1 SLC7A10 CEBPA-DT CEBPA CEBPG LRP3 ACACA LSM14A GPATCH1 RHPN2 FAAP24
NUDT19 TDRD12 SLC7A9 RGS9BP CHST8 PDCD5 LOC400684 ZNF507 DPY19L3 LINC03103 TSHZ3 ANKRD27 RBFOX3 PLEKHF1 POP4 C19orf12 LINC00662 PEPD LOC100505835 MYT1 ZNF536 LINC00906 PID1 LINC00842 UQCRFS1
URI1 CLSTN2 CDH4 MAG VSTM2B GMEB2 CEP89

Gene list: HMCB
